# postsynaptic neurotransmitter receptor activity

Organism: Homo sapiens
Source: Harmonizome dataset GO Molecular Function Annotations 2023
Set type: molecular function
Association: gene-molecular function associations from curated gene annotations
Measurement: association by literature curation

Genes (20):
- ANXA9 (annexin A9)
- CHRFAM7A (CHRNA7 (exons 5-10) and FAM7A (exons A-E) fusion)
- CHRNA1 (cholinergic receptor nicotinic alpha 1 subunit)
- CHRNA2 (cholinergic receptor nicotinic alpha 2 subunit)
- CHRNA3 (cholinergic receptor nicotinic alpha 3 subunit)
- CHRNA4 (cholinergic receptor nicotinic alpha 4 subunit)
- CHRNA5 (cholinergic receptor nicotinic alpha 5 subunit)
- CHRNA6 (cholinergic receptor nicotinic alpha 6 subunit)
- CHRNA7 (cholinergic receptor nicotinic alpha 7 subunit)
- CHRNB1 (cholinergic receptor nicotinic beta 1 subunit)
- CHRNB2 (cholinergic receptor nicotinic beta 2 subunit)
- CHRNB4 (cholinergic receptor nicotinic beta 4 subunit)
- CHRNE (cholinergic receptor nicotinic epsilon subunit)
- CHRNG (cholinergic receptor nicotinic gamma subunit)
- DRD1 (dopamine receptor D1)
- DRD4 (dopamine receptor D4)
- DRD5 (dopamine receptor D5)
- GRIA1 (glutamate ionotropic receptor AMPA type subunit 1)
- GRM1 (glutamate metabotropic receptor 1)
- GRM5 (glutamate metabotropic receptor 5)

Link: http://amigo.geneontology.org/amigo/term/GO:0098960
